GO term: D-xylose catabolic process
Species: Macaca mulatta
Database: Gene Ontology annotations
Description: The chemical reactions and pathways resulting in the breakdown of D-xylose, a naturally occurring plant polysaccharide.
Identifier: GO:0042843
Synonyms: D-xylose breakdown; D-xylose catabolism; D-xylose degradation
Parent terms: is a pentose catabolic process; is a D-xylose metabolic process
Aspect: biological process
Evidence codes: IBA biological aspect of ancestor

Genes annotated directly (1):
- DHDH (dihydrodiol dehydrogenase): involved in, IBA
